alpha-beta T cell differentiation
Homo sapiens, Gene Ontology annotations

The process in which a precursor cell type acquires the specialized features of an alpha-beta T cell. An alpha-beta T cell is a T cell that expresses an alpha-beta T cell receptor complex.

Identifier: GO:0046632
Synonyms: alpha-beta T lymphocyte differentiation; alpha-beta T-cell differentiation; alpha-beta T-lymphocyte differentiation
Parent terms: is a T cell differentiation; is a alpha-beta T cell activation
Child terms with annotated genes: NK T cell differentiation (4); alpha-beta T cell lineage commitment (18); beta selection (1); CD4-positive, alpha-beta T cell differentiation (62); CD8-positive, alpha-beta T cell differentiation (17)
Aspect: biological process
Evidence codes: IEA electronic annotation; IMP mutant phenotype; ISS sequence or structural similarity

Genes annotated directly (2):
- PTCRA (pre T cell antigen receptor alpha): involved in, IMP PMID:38422122
- ANXA1 (annexin A1): involved in, ISS; IEA

Further genes annotated to more specific terms (69):
IL12B, ITK, STAT4, PIK3R1, PSMB10, CRACR2A, PSMA4, MTOR, IL18, HMGB1, PSMB11, JAK1, SEMA4A, PSMA3, ICOSLG, NFKBIZ, PSMA1, ASCL2, IL6, ZFPM1, STAT3, PSMA5, TMEM98, PDP2, PSMA6,
TOX, GATA3, TBX21, RHOA, TBK1, CTSL, IL6R, ZBTB7B, IL10, ENTPD7, TNFSF8, IL18R1, PSMB8, IL18RAP, IL21, ATF2, SPN, SOCS3, MYB, IRF4, GPR183, PSMB1, KMT2A, PSMB9, SLAMF6,
PTGER4, LEF1, ICOS, PSMB3, IL6ST, EOMES, RSAD2, LY9, PSMA7, FOXP1, ATP7A, PSMB2, MEN1, FOXP3, RORA, BATF, PSMB4, RORC, PSMA2
